Organism: Homo sapiens
Source: CellMarker 2.0
Tissue: Pancreas
Condition: Pancreatic Ductal Adenocarcinoma

Marker genes (5):
- CDH5 (cadherin 5): experiment (PMID 31273297)
- CLDN5 (claudin 5): experiment (PMID 31273297)
- PECAM1 (platelet and endothelial cell adhesion molecule 1): reported as CD31; experiment (PMID 33258803)
- PLVAP (plasmalemma vesicle associated protein): experiment (PMID 31273297)
- VWF (von Willebrand factor): experiment (PMID 31273297)

Cell type: Endothelial cell, Pancreas, Pancreatic Ductal Adenocarcinoma
Cell Ontology: CL:0000115
Papers: Single-cell RNA-seq highlights intra-tumoral heterogeneity and malignant progression in pancreatic ductal adenocarcinoma. Cell research 2019 (PMID 31273297) | The vascular landscape of human cancer. The Journal of clinical investigation 2020 (PMID 33258803)
